Organism: Macaca mulatta
Source: Gene Ontology annotations
Aspect: molecular function
Evidence codes: IEA electronic annotation

Genes annotated directly (2):
- ST6GALNAC3 (ST6 N-acetylgalactosaminide alpha-2,6-sialyltransferase 3): enables, IEA
- ST6GALNAC4 (ST6 N-acetylgalactosaminide alpha-2,6-sialyltransferase 4): enables, IEA

GO term: alpha-N-acetylneuraminyl-2,3-beta-galactosyl-1,3-N-acetyl-galactosaminide 6-alpha-sialyltransferase activity
Catalysis of the reaction: alpha-N-acetylneuraminyl-(2->3)-beta-D-galactosyl-(1->3)-N-acetyl-D-galactosaminyl-R + CMP-N-acetyl-beta-neuraminate = alpha-N-acetylneuraminyl-(2->3)-beta-D-galactosyl-(1->3)-[N-acetyl-alpha-neuraminyl-(2->6)]-N-acetyl-D-galactosaminyl-R + CMP.
Identifier: GO:0047290
Synonyms: (alpha-N-acetylneuraminyl-2,3-beta-galactosyl-1,3)-N-acetylgalactosaminide alpha-2,6-sialyltransferase activity
Parent terms: is a sialyltransferase activity
